# GOBP_POSITIVE_REGULATION_OF_SYNAPTIC_TRANSMISSION_GABAERGIC

Organism: Homo sapiens
Source: MSigDB 2026.2.Hs, GO biological process

positive regulation of synaptic transmission, GABAergic

Members (13):
- HAP1 (huntingtin associated protein 1)
- NRXN1 (neurexin 1)
- NALCN (sodium leak channel, non-selective)
- TAC1 (tachykinin precursor 1)
- NPS (neuropeptide S)
- ADRA1A (adrenoceptor alpha 1A)
- KIF5B (kinesin family member 5B)
- ZDHHC3 (zDHHC palmitoyltransferase 3)
- CRHR1 (corticotropin releasing hormone receptor 1)
- ZDHHC12 (zDHHC palmitoyltransferase 12)
- NLGN2 (neuroligin 2)
- TACR1 (tachykinin receptor 1)
- NLGN1 (neuroligin 1)

Exact source: GO:0032230
